# glutamine family amino acid catabolic process (GO:0009065)

Organism: Caenorhabditis elegans
Source: WormEnrichr library Coexpression Predicted GO Biological Process 2018
Set type: genes predicted for the term from their co-expression with genes already linked to it

Genes (196):
aagr-1, aak-1, abt-1, abt-5, acdh-8, acl-13, alg-3, alg-4, aman-3, anp-1, ant-1.3, ant-1.4, B0207.7, B0218.5, B0303.11, B0524.2, bckd-1B, bre-3, C01B10.3, C02G6.2, C05C12.1, C06A8.6, C08F8.6, C09D4.3, C10G11.8,
C14A4.13, C14C10.1, C18H7.4, C25A8.5, C27A7.5, C27D6.11, C27D8.1, C28A5.6, C28F5.4, C33F10.12, C34B2.3, C35E7.10, C49C8.1, C50F4.10, C55B7.10, C55C3.4, catp-4, catp-7, cbs-2, cdc-25.4, clp-3, clp-6, cpb-2, cyc-2.2, cyp-33C7,
cyp-34A8, D2024.1, D2045.5, dhhc-12, elo-8, epg-5, F21F3.2, F22B3.8, F23C8.7, F23C8.8, F25F2.1, F26A1.3, F26E4.5, F32B4.2, F33D11.7, F35C11.3, F36H12.9, F37A4.5, F38E1.3, F41G3.5, F44E7.4, F53C3.1, F56F4.3, F57B9.8, F59A3.8,
F59A6.4, fer-1, fln-1, frk-1, gcy-12, gcy-28, glna-1, glo-4, gmps-1, gskl-2, gsp-3, gsp-4, H05L14.1, hecw-1, hpo-29, ipla-1, itr-1, K06H7.8, K07A3.3, K09B11.5, K09E4.1, K11C4.1, kin-21, kin-24, kin-26,
kin-5, M05D6.1, M7.7, marc-1, marc-2, mctp-1, men-1, mib-1, msp-38, msp-77, ncr-1, ncr-2, nhx-8, nkb-2, oatr-1, pad-1, pck-3, pept-3, pgp-11, prdh-1, R06F6.8, R08F11.1, R10D12.10, R11E3.1, R13H9.6,
rme-1, rnh-1.1, rpn-6.2, scrm-6, scrm-7, sma-10, snf-10, snf-2, snf-5, snf-9, spe-10, spe-12, spe-15, spe-19, spe-21, spe-4, spe-41, spe-55, spe-6, spe-8, spl-3, srp-6, T05A7.6, T05C12.1, T05F1.8,
T06C10.3, T11F8.4, T15B12.2, T19D12.5, T21G5.1, T25B9.4, T25B9.5, tag-191, tag-314, tag-344, tank-1, tat-3, trpp-8, ttbk-2.1, ttbk-2.2, ttbk-8.1, ttbk-8.2, twk-1, twk-5, ubr-1, uggt-2, W01B6.5, W02B12.12, W03G9.5, W06F12.3,
wht-4, wht-5, wht-6, wht-8, Y106G6E.1, Y116A8C.24, Y38H8A.4, Y43C5B.2, Y52D5A.2, Y69E1A.3, Y69F12A.1, Y92H12A.2, ZC581.2, ZC581.7, ZK354.2, ZK354.6, ZK507.1, ZK507.3, ZK622.1, ZK666.8, ZK970.8
